Attention deficit hyperactivity disorder
Homo sapiens, DisGeNET, all sources

UMLS: C1263846
Class: Mental or Behavioral Dysfunction

Score 0.3 or more (24):
COMT, DRD4, DRD5, STS, GRM5, FGD1, AS3MT, DRD2, SLC6A3, MED13, CIC, ADGRL3, TPH2, CHRNA4, GRM7, CNR1, TACR1, GIT1, GRM8, PTPRD, CALY, CHRNB2, GRM1, ZNF292

Score 0.1 to 0.3 (347):
DHDDS, CHRNA7, GRIN2A, MECP2, ASTN2, CACNA1C, GJB2, PTEN, ST3GAL3, SYP, UPF3B, FOXP2, PTCHD1, FAS, DMD, FMR1, GABRB3, IFNG, ITIH3, NTRK2, PAH, PIK3CA, PRKG1, PTPRG, SLC6A8,
THRB, CPLX2, IQSEC2, AUTS2, SLITRK1, AARS1, ADCY2, ADRA2A, AGTR2, ABCD1, ANK3, ARF1, ARSD, ARVCF, RERE, ATP6V1A, BCR, BDNF, BMPR1A, BRCA2, CACNA1A, CACNA1B, CACNB2, CHD2, CLCN4,
CLTC, COL2A1, COL11A2, CREBBP, CRKL, CSNK2A1, DBH, DDX3X, TIMM8A, DHCR7, DLG3, DNM1, DYNC1H1, DYNC1I2, DPP6, EEF1A2, ELN, EMP2, ACSL4, FGF12, FLI1, FLII, GABRA1, GABRB2, GABRG2,
GATA4, GDI1, GLUD1, GNAQ, GNAS, GP1BB, GRIA4, GRIN2D, MSH6, GTF2I, HCFC1, HDC, HIVEP1, HLA-DMB, HLA-DPB2, HOXA2, HSPG2, HTR1B, HTR2A, IGF1, SNHG14, ITGAE, STT3A, ITPR3, KCNA2,
KCNB1, KIF5B, KIF11, KRAS, LHCGR, LIG4, LIMK1, EPCAM, MAN2A2, MANBA, MAOA, MAOB, MEF2C, MITF, MLH1, KMT2A, MOBP, MSH2, MT-CO1, MT-CO2, MT-CO3, MT-ND1, MT-ND4, MT-ND5, MT-ND6,
MT-TF, MT-TH, MT-TL1, MT-TQ, MT-TS1, MT-TS2, MT-TW, NBN, NUCLEOLIN, NDN, NDP, OCRL, OPHN1, PAK3, PCNT, PMS1, PMS2, POLG, PPP3CA, PRKCG, MAPK1, PRNP, PTPRF, RAD21, RFC2,
RPS6KA3, RPS20, RREB1, RXRG, SCN3A, SCN8A, SDHA, SIM1, SLC1A2, SLC2A1, SLC6A2, SLC6A4, SLC6A9, SMPD1, SNAP25, SNRPN, SOX5, SPG7, STXBP1, TBX1, TCF4, TCF20, TGFBR2, TSPAN7, TRIO,
TSC1, TSC2, HIRA, UBE3A, UFD1, CLIP2, YWHAG, ZNF711, ZNF41, MKRN3, PCGF2, TRIM26, ADAM12, AP3B2, CHAF1B, USP9X, SMC1A, PPM1D, IKBKG, JRK, SYNGAP1, SYNJ1, CACNA1H, HERC2, BRSK2,
BAZ1B, SMC3, ARHGEF6, GTF2IRD1, SEC24C, FEZ1, SEMA3E, FRMPD4, HDAC4, NUAK1, ATP2C2, KIF14, MED12, GNE, GPC6, MKRN3-AS1, DEAF1, NOP56, GNB5, RAI1, CPLX1, MAGED2, TLK2, MID2, IL1RAPL1,
ITGA11, PUF60, CNKSR2, NLGN1, TRAK1, FAN1, SHANK2, NT5C2, SORCS3, VPS13A, SATB2, SZT2, SYNE1, MED13L, ADNP, ZFPM2, CDK20, NPAP1, FTSJ1, NIPBL, SIN3A, SH2B1, PARS2, NECAP1, TENM4,
SETBP1, TBL2, CYFIP2, MLH3, SRPX2, SH3KBP1, POLR1H, TAX1BP3, SCAPER, NTM, WDPCP, MLXIPL, ZDHHC9, CRBN, RSRC1, WAC, ACTL6B, PALS2, WWOX, MAGEL2, RBFOX1, CNNM2, DYM, NSUN2, PHIP,
SETD5, TRAPPC14, ACOXL, PI4K2B, DHTKD1, CHD7, MCTP2, HDAC8, FERRY3, SLC4A10, TBC1D24, SORCS2, BCORL1, PIEZO2, STEEP1, SEMA4A, CSMD1, ARV1, SPAG16, ALG13, UBA5, PANK2, SEMA6D, CSRNP3, TMEM47,
FERMT3, ASCC2, SLC9A7, MLIP, ALKBH8, C12orf57, CSMD2, NUS1, RAB39B, MTFMT, OSR1, IRAK1BP1, MUCL3, PIWIL4, PWAR1, FBXL16, VPS13B, AK8, SPRED1, ARX, ARID2, CFAP221, CEP112, JMJD1C, ASPM,
SLC13A5, LAMA1, ZNF615, SNORD115-1, ZNF81, TUBB2B, HCN1, KIF7, CEP85L, MIR99AHG, SFTA2, USP27X, MIR137HG, MIR9-2HG, PWRN1, SNORD116-1, TAF9BP2, KDM4A-AS1, BORCS7-ASMT, P2RX5-TAX1BP3, OBI1-AS1, LINC01572

Score below 0.1, mostly text-mined (471):
CDH13, DRD1, CYP2D6, DNTT, ELK3, CLOCK, MTHFR, NTF3, STX1A, ADRA1A, EPHB1, WASF2, SLC9A9, HTR1A, NGF, CHPT1, LOC110806262, ADRA2B, ADRA2C, BRS3, DDC, DRD3, EDNRA, GPR42, GRIN2B,
NR3C1, GTS, HTR2C, MC4R, NOS1, NPY, SMS, SSTR4, TPH1, LPAR2, NET1, BAIAP2, CXCR6, REM1, ACKR3, RSS, LOC107987479, AMPH, CES1, CHRNA3, HCRT, NR4A2, SHBG, SLC1A3, VAMP2,
VEGFA, WASF1, ADIPOQ, STUB1, DISC1, DIRAS2, IMPACT, ABCB10P1, SHANK3, ZNF804A, ANKK1, MIRLET7D, ADORA2A, APOE, BCHE, OPN1SW, C4B, CAT, CDK5, CHRNA5, CRP, DNMT3B, F2R, GAD1, GRIA1,
GUCY2C, HLA-DRB1, IL1B, IL1RN, IL5, IL6, IL10, INS, INSRR, KRT7, MTR, NCAM1, OXTR, CFP, PIK3CG, POMC, WNK3, RFC1, TSPAN31, ATXN1, SLC2A3, SOD1, SPN, SYT1, TAL1,
TERC, TERF1, TPO, TRH, SYN3, GNPAT, PER2, DCLK1, BAG3, RBM12, SLC9A6, POLR3A, FLRT3, PART1, CNTNAP2, DCDC2, SCLY, NANS, INTS8, NDRG2, COA7, CYBC1, DTNBP1, EBPL, BTBD9,
DNAAF4, NPSR1, BDNF-AS, ADHD5, LOC102723407, LOC102724971, ERICD, ABCA4, ACACA, ADM, ADRA1B, ADRB2, AGA, AGT, NR0B1, AKT1, ALB, ALDH2, AMH, AMPD1, APP, APRT, KLK3, BMAL1, ASMT,
ATM, AVP, BHMT, CASP3, CBS, KYAT1, FLVCR2, CD38, CD40, CD79A, CDH11, CHRNB3, CHRNB4, CLTA, CNTFR, CNTN1, CORD1, CPT2, CREM, CRY1, CSE1L, CSF2, NCAN, CTNND1, CYP2B6,
CYP2D7, CYP3A4, DAPK3, BRINP1, DLG2, DLX4, DOCK3, EDA, EGF, EIF4EBP1, EPHA5, ERBB2, FAAH, FGF2, FHIT, FKBP5, FN1, GAST, GALR1, GCH1, GFI1, GPER1, GRIA2, GRIK5, GSK3B,
GYPA, GUCY2D, HFE, HGF, HK1, HP, HPRT1, HRC, HTR1D, HTR1E, HTR3A, HTR4, HTR5A, HTR6, IGF2, IGFALS, IL1A, IL2, IL16, ITGA1, ITPA, KCNC1, KCNJ5, KCNJ6, KCNJ11,
LAIR1, LAMB2, LAMC2, LGALS3, FADS1, LMNA, LMX1B, LRP6, LRP5, CYP4F3, MXD1, MAP1B, MARK1, MFAP1, MFGE8, MIP, NR3C2, MNT, MOG, MPP2, MSMB, MTHFD1, MTNR1A, MYO5B, MYT1,
NF1, NFKB1, NGFR, NTRK1, NTRK3, OPRM1, PRKN, PC, PDE2A, PDE4A, PDE4D, PFN1, SERPINA1, PIK3CB, PIK3CD, SERPINF2, PMCH, PON1, PPIA, PRKCB, PRKCD, PSPN, PROC, RELN, PSD,
PSG5, PSPH, PTGDS, PTH, PTPRC, PTPRN2, PEX2, RAB3A, RARA, REG1A, S100B, ATXN7, SCD, SCT, CCL11, SDHD, SKI, SLC5A4, SLC6A1, SLC16A1, SLC18A2, SMN1, SMN2, SNCA, SRY,
SST, STAT6, STATH, CDKL5, STXBP3, SULT2A1, TH, THAS, THBS3, THRA, THRSP, TSPAN8, TNR, PHLDA2, TWIST1, TXN, VDR, VIPR2, TRIM25, ZMYM2, BHLHE40, USO1, B4GALT2, LIN7A, NRP2,
NRP1, ARHGEF7, CHRNA6, SELENBP1, KALRN, ARTN, PKMYT1, PDLIM1, LGI1, MTA2, DLGAP1, GPR50, PDLIM7, TGM5, NRXN1, FADS2, ITM2B, ADAMTS2, BCAR1, CARTPT, BMS1, SLC12A6, BCL2L10, RASGRP1, TSHZ1,
PSMD14, GPHN, RIDA, CACNG2, CIB1, SH2B2, NRG3, WASF3, PDE10A, RAB40B, TRIM31, CORO1A, NUDT3, NISCH, SEC23IP, HRH3, PARK7, TRIM32, VWA8, CYFIP1, RRS1, SYNM, KCNH3, OTP, SMUG1,
CADM1, FRRS1L, PRPF6, TPSG1, AGO1, CNTN6, ZNF544, HTRA2, IGHV3OR16-7, IGHV3-69-1, ZCCHC4, PADI1, KCNIP1, NT5C, SPOCK3, ASCC1, GAL, IPO11, PLA1A, GPRC5B, CNTN5, CCHCR1, P4HTM, TRIT1, TTC12,
PIDD1, SLC30A10, EAF2, ASH1L, KYAT3, DNAJC12, LXN, KIDINS220, NUFIP2, LRRC7, DPP10, HAMP, SLC39A8, NSD1, FTO, MBOAT7, ZBBX, MICALL2, RNF122, KCNIP4, LMAN2L, PPP1R1B, NTPCR, ZGPAT, SLC39A13,
NDUFAF2, XKR4, THEM4, DCD, SYT2, RBM45, BPIFA2, NRSN1, FEZF1-AS1, DGKH, OXER1, PRXL2C, C9orf72, FBXO33, NPNT, PRTG, ASPNAT, COL6A4P1, SNORC, FEZF1, LOC390714, ELFN1, DYX8, MIR107, MIR138-1,
MIR142, MIR320A, MIR34B, MIR34C, MIR148B, ADHD2, ADHD4, MIR378A, CLEC19A, STXBP5-AS1, MIR3171, LINC01672, LUCAT1, TMX2-CTNND1, PSC, MIR5692B, ZFPM2-AS1, SKAP1-AS2, LOC105379528, STIN2-VNTR, H3P40
